Relations of Homo sapiens ANKRD28 in MSigDB transcription factor motif sets, through Pathway Commons

ANKRD28 has its expression controlled by BACH1; DDIT3; ELF1; ESRRA; FOXA2; FOXC1; FOXD3; FOXF2; FOXJ1; FOXO1; FOXO4; FOXQ1; GATA4; HMGA1; HNF1A; HSF1; JUN; LEF1; MEF2A; MYB; NF1; ONECUT1; PITX2; POU3F1; SF1.
ANKRD28 has its expression controlled by SOX5; SPI1; STAT4; STAT5A; STAT6; TCF4; TLX2; ZHX2.